Organism: Homo sapiens
Source: Gene Ontology annotations
Aspect: molecular function
Evidence codes: IBA biological aspect of ancestor; IEA electronic annotation; IMP mutant phenotype

Genes annotated directly (1):
- HSD11B2: enables, IMP PMID:8538347; IBA; IEA

GO term: 11-beta-hydroxysteroid dehydrogenase (NAD+) activity
Catalysis of the reaction: an 11-beta-hydroxysteroid + NAD+ = an 11-oxosteroid + NADH + H+.
Identifier: GO:0070523
Parent terms: is a steroid dehydrogenase activity, acting on the CH-OH group of donors, NAD or NADP as acceptor
